# PMC8627512-41419 2021 4405 MOESM2 ESM.xlsx-UP WT 8 Vs WT t0-Gene Names

Organism: Homo sapiens
Source: Enrichr library Rummagene signatures
Set type: gene sets mined from supplementary tables of open-access papers
Resource: https://rummagene.com/

Labelled up (99):
WNK1, IL18, DFFA, CENPC, GON4L, TNRC18, PCBP1, AHNAK, ARHGEF12, SETD2, BCLAF1, NDRG1, HCFC1, AKAP13, NCBP3, PSMD4, SAMHD1, RAD51AP1, MREG, NUMA1, HSPBP1, AAGAB, NIBAN2, ITPRID2, MYO18A,
MAP2, MVD, TRIM28, TTI1, MAP3K21, HMGA1, NUCLEOLIN, CCDC102A, PTK7, FAM174C, PRP4K, ATXN7L3B, CRTC2, PPAN, SOWAHB, RRBP1, CLASRP, ITGB4, CTPS1, EIF2B5, EIF3K, UNC13D, TP53BP1, TTYH3, NUCKS1,
PPAN-P2RY11, PYHIN1, SON, RBM15, ACIN1, MPRIP, SRRM1, MAST4, RREB1, ARHGEF2, EDC4, NFKB1, YY1AP1, TAF15, CARD11, CLIC4, FNIP2, ATM, HTT, NAP1L1, NELFE, NCAPG, CYBC1, CHAMP1, WDR44,
MDC1, TMEM238, NECTIN2, OGFR, BCL7C, ZC3H13, PLEKHA7, MTCL1, SRSF6, PABIR1, NCAPH2, XPC, LIMCH1, TCOF1, ENO1, SLC4A1AP, UBXN7, MNDA, RO60, ESF1, SPIN1, PHLDB2, HP1BP3, SRRM2

Study: PMC8627512
